cerebellar nuclei of CbV
Mus musculus (genes given as human orthologs), Harmonizome dataset Allen Brain Atlas Adult Mouse Brain Tissue Gene Expression Profiles

Set type: tissue
Association: gene-tissue associations by differential expression of gene across tissues
Measurement: gene expression by in situ hybridization

High expression (815):
EIF4E2, S100A9, PTPN20, PCDHGB2, NUP214, IL7R, LCP2, PTPRA, OR7A17, VWCE, PLEKHS1, DYDC1, VGLL1, COMMD2, RABEP1, GTPBP8, SHKBP1, SLC30A5, LRRC26, LRRC3C, ZNF326, SLF1, SGMS2, ETFB, CLCA4,
UACA, MON1A, CEP68, NDUFA3, DIP2A, SPATA4, CCR7, UGT2A2, TSSK2, MRPL34, SMC1A, PILRB, ARHGEF39, CCDC38, BPHL, SLC16A2, CRYBG2, LVRN, NEXN, DHRS13, TIMM44, F5, FUT9, SYCP2, BPNT1,
LMX1A, CLIC3, AGTR2, SUCNR1, IRGQ, ZNF142, OLFM4, RNF112, WWOX, CRYAB, FOXF1, SS18L2, EMB, LARGE2, NDUFB2, CD9, ITGAX, PRDX5, RDH5, TYSND1, MSS51, ESRRG, TMEM184C, TATDN3, PRAP1,
AKTIP, RCOR2, DDX52, FBXO7, CC2D1B, SLC16A1, ITPKB, NDFIP1, PLAT, NTAQ1, FASTKD2, CHCHD7, AHCYL2, HCN4, PJVK, FGFR2, CEP85, S100A1, KCNA3, CHLSN, IGF2R, POF1B, SIX2, EPPK1, PLTP,
S100A4, CA12, PROP1, ZSCAN10, CDV3, DNM1, EFS, ESRRB, CCL11, HADHB, UBE2R2, DAB2, PTPRCAP, MAVS, ST8SIA1, SLC39A13, FNDC5, HAS1, ALDH2, POFUT2, PRDM16, ZCCHC2, NOTCH1, EPHA2, GPR65,
N4BP3, ENPP2, YTHDF3, SLC4A5, KIF2B, PHEX, MIGA1, UQCR10, FAM167A, MARK1, DOCK9, DBX1, ODR4, SMCO2, ZFP36L2, MXRA8, CD63, SLC16A9, SYNGR2, ASB7, DRC7, COG6, NUAK2, SLC31A1, FGF18,
KCNIP4, CDR2L, NDE1, LRRC71, CKMT2, YIF1A, TRIM72, DIPK1C, GORASP2, DACH1, SELENOP, SMAD7, PC, ACAA2, EPN3, ZMYND10, SPATA32, LRP8, QRSL1, HIRA, OPA3, SH3BGRL2, ITGB4, TSPAN12, GLI2,
OR1L8, UGT8, CA2, USP35, VEGFD, FBXO24, LIPT2, CPXCR1, OPTN, IKBIP, SLC29A4, TERF2, LOC100132146, DRC2, ERVFRD-1, C1orf198, MICB, LY6G6C, TMEM237, METTL3, TCF15, STRA6, MRPS6, MIX23, TBC1D12,
PDE12, BTBD2, DDX49, ZNF707, MAP7, SRP68, GSN, SLC4A2, C5orf15, TMEM253, GAS6, SP1, PLEKHG2, ZNF787, FMR1, C1QTNF5, STEAP2, BRI3, OSM, ING3, ACE, TTC39B, BRME1, MAPK1IP1L, PCSK6,
PDIA4, CUL4B, BATF2, ECH1, CCDC174, TIMM8A, NDRG1, DBI, LAMTOR3, FLT1, PTRHD1, THBS1, LHFPL3, EXOC3L1, PCYOX1L, SFXN4, PFKFB3, RRP15, MGAT5, NEUROG2, BOLA3, LRFN4, TSPAN31, PTGDS, PDZD7,
SLC19A1, OGDHL, COL13A1, ABO, MAPKBP1, CD81, PIN4, FAM216A, OR3A3, PLEKHH1, SLC5A3, PTPN9, SORBS3, KLHL38, TMEM202, CD82, KCNN3, PRXL2A, EOGT, TTC21A, PDZD11, CORO2B, NSRP1, CCT8, CAT,
PAX7, KMT5A, RBP1, SLC24A5, ODF1, SEPTIN9, COX6A1, WARS1, BLZF1, TALDO1, EFCC1, PKLR, CABP7, TBX3, SLC2A1, COG7, IL6ST, MESP2, KNDC1, EPM2A, ADGB, KIFC3, CYP2U1, MAX, RNF34,
F13A1, GANC, TRMT13, FAM81B, RLIM, EN2, RUSC1, FNBP1, CHTF18, TMEM102, YOD1, AGTRAP, PBX1, MPC2, SPATC1, ALS2, GLRX3, TMEM252, TFIP11, TMEM225, GLB1L3, PARD6A, IBTK, LGALS3BP, DRG2,
ZNF394, INCA1, GOLIM4, C16orf78, TAF1C, THAP12, ECRG4, HAS3, MSANTD3, CRELD2, CHPF, TBKBP1, PPP2R5B, HCFC1R1, ADGRA3, ACADSB, LPXN, ELOVL7, DAP, AK4, RELA, LPCAT2, TBC1D19, SLC26A11, MMP2,
ABCG1, PIDD1, TMEM72, PLCL1, ACYP2, GID4, OSGIN2, CBLN1, GGH, BICDL1, TMEM69, SLC27A1, KL, FABP12, DIAPH1, AUH, SALL4, RAB21, CCDC34, PIERCE1, MRPS10, DMGDH, TMEM151B, SPG21, CGNL1,
TSNAXIP1, LATS1, FZD4, CDR2, CYTH3, NAP1L4, TTC1, NUDT12, MRM1, ACBD5, CIMAP2, DIPK1B, CNTFR, UBL3, STK24, PM20D1, RAB5A, GIT2, SLC37A4, STK39, HDHD3, ACAD11, PLA2G4D, SEC31B, STARD9,
CNOT2, G2E3, ARHGAP5, EPHX1, APH1B, SH3BGRL, PLIN3, SPAG6, ELOVL5, CA14, MKRN2OS, PUS7L, EPHB2, SLC39A12, SPAG9, FAM107B, HSPG2, PLA2G7, PPP3CC, RHOQ, KMT2A, PLA2R1, FAABTP, SMG8, CDCP1,
KRT73, DHX37, LMNTD2, FAM229B, MTCL1, GRM4, FBXL15, RARRES2, CEP295NL, PLEKHM2, THRSP, ATXN7, DACT1, FAM117A, RPAIN, CBLN3, KIF22, RPS6KA1, MTCH2, TMEM94, SLC20A2, INPP4B, UBN2, ADIPOR1, APPL2,
PPP6R2, PTPN13, MOBP, ARL2BP, DIO1, TTLL5, TTC33, KAZALD1, PTRH1, OGG1, IL16, LRRC20, EFCAB14, ATOX1, TBC1D9, CDH3, SOSTDC1, CCDC169-SOHLH2, SIL1, RPRD1B, CHN2, RRM2, HIGD1B, IGFBP2, CDK17,
PCGF2, POM121L2, PCGF5, PCP2, PSORS1C2, EPAS1, ZIK1, INSC, ZNF526, SERPINF1, ETV1, MED4, FMC1, SERF2, KCNJ1, KYAT3, CLTRN, TMEM106A, DNAJC1, ZNF174, ABLIM1, PRKG2, AIP, HPD, DVL3,
BICD2, PVALB, BNIP5, DOK1, CLDN11, FOLR1, MYO7A, GSKIP, PTCHD4, RNH1, PDPN, KRT16, CALU, ARL3, ZUP1, KCNJ10, SAXO5, PLEKHO1, LAMP1, FURIN, CD164, SNX4, PCOLCE, ATG3, THEM5,
GDF10, FKBP2, TOR3A, LRAT, COL8A2, TTR, TECRL, PIK3C2G, FZD7, RNF19B, KCNT1, COL8A1, NAXE, LHX9, CLU, MTO1, SMARCD2, PATL1, SNRNP200, FOXR1, NFATC2, MLLT6, ADSS1, UBE2L3, PLEKHG3,
TAMM41, CASQ2, TCF12, METTL15, CERK, PHF8, LIN28A, TOMM22, ACOT2, ST3GAL2, BTG1, ARL6IP6, ERI2, ZBTB42, SCN8A, MPP3, UBE2U, TMEM216, MOCOS, PORCN, UFSP2, PANX2, RO60, DCUN1D1, ATXN7L2,
DNAJC3, MSX1, MPC1, ZNF775, PDE5A, INTS6, LARP4, CYP7A1, PACSIN2, TMED10, MAP3K4, KLK6, WASF3, RNF19A, DPF3, TIMP4, LTAP1, KCNC1, SLC25A13, MMP24, DIDO1, CCDC42, STK17B, SOX10, APOO,
MAPKAPK2, NEUROD1, OR4K1, ARK2N, ITGB2, SNRK, PHC2, RAD9A, FER, SERPINA9, S100A16, PITPNM1, HLX, MTUS1, ZBTB40, TM2D2, SLC1A6, LRRFIP1, ZNF780B, DIPK2A, KCNG4, ZNF780A, CHD7, TNS1, IGSF6,
SCRN2, COL9A3, PPTC7, ACSL4, HMBOX1, FCGBP, TIE1, TXLNG, FOXP4, TMEM61, CPT1A, ODF2, FLNA, NDUFA1, NEDD1, LIPI, OCEL1, SPTB, CAB39L, SHMT2, KHNYN, CABP4, WWTR1, APEX2, ENPP6,
SDCBP, WSCD1, BDP1, PBXIP1, TMTC2, PSMB9, CDH22, DYTN, STRIP2, ACOX2, TMEM256, RIGI, MARCHF11, RBPJ, LYRM4, C8orf82, PDHX, SHLD1, GNG13, TMBIM1, CFAP107, CBLL1, NRL, RIIAD1, RASSF4,
ALG10, RMDN3, INSR, VWA8, PPM1N, AMBRA1, LIN52, GLTP, CLDN2, FAM163A, CTSC, TIMM21, SPRY4, SUN1, ERC1, TRIM3, PIK3CB, PRICKLE3, FGF20, FHAD1, DELE1, ZNF219, H4C16, PMP22, BLM,
SMG1, CNN3, KIF13A, ATP1A4, FASTKD3, NDUFB5, RIMS1, MYO1D, GJB1, CDC42EP4, DNER, ZNF687, GAPT, SNX17, SELENOO, MMEL1, FANCM, CA5A, CDK12, TMEM106B, ARHGEF19, C1orf115, GRSF1, SLC6A19, FOSL1,
XKR6, HSPA2, MSRB3, YBX2, PID1, CTBS, ACAD8, FTMT, GLUL, CDKL1, NUDT7, SLC5A6, NREP, MYRF, CD69, GDPD1, LEPR, MECR, ARFIP1, FITM2, TCF23, ANXA5, MOB1B, CEP192, MFRP,
TBC1D1, HES2, SUZ12, LDAH, GPR3, PHGDH, GLP2R, DNM3, PPP6R1, PGM5, KCTD18, INPP5E, SPRY3, LOC101928220, CKB, OSBPL7, CHERP, KRT76, CHST2, GRIK2, TSPAN15, CDH15, MPHOSPH8, PCGF3, CARD6,
TMEM208, TGFBR3, PEX13, ZNF592, RFC2, PHOX2A, MAPK4, RUSF1, SYNE1, MYH14, KDM6B, TCEAL7, BSG, CXCR6, PRLR, POGK, PABPC1L, PTPRB, CHM, CFLAR, LATS2, TPT1, LHX1, SIAE, BCAR1,
SEC14L4, PELP1, CIAPIN1, LETM1, COXFA4L2, ASTN2, TSEN54, CYREN, LYPD4, GRIN2C, NFE2L1, GPBAR1, CABCOCO1, P2RY13, SOX21

Low expression (762):
LSM6, GTF3C5, FERMT1, MTERF4, DHCR7, SENP3, ASXL3, PQBP1, COL22A1, PNOC, MUC15, NUDT16, CD300LB, VSIR, UTP15, SENP7, POU2F2, NPY1R, RORB, GNG2, ZNF334, EPCAM, ARHGAP19, TMEM248, ADAM29,
CRNKL1, S100A10, F2RL2, GABRB1, CD163, CCN3, KIAA1328, KCNB1, ARHGAP4, RPS19, IL34, SLTM, ITGA11, NME3, DTYMK, LRIT2, LGALS12, ARFIP2, PARVG, PEX12, FRAT1, SLC8A1, SLX9, SMPD3, PRG2,
C1D, FBXL6, PCDHA7, CDC14B, TGFB1I1, DLX6, P2RY12, TMEM175, ATP1B4, HTR1A, ATP11B, KLHL5, SNX11, CD38, BNC1, DPF1, FLI1, PCDHA9, ARF3, BPIFB3, ZFP64, CAV3, SMC5, POLR2C, CCDC59,
LLGL2, STK32C, BNIP2, CD3E, SART1, ARHGEF16, SMTN, PSMB8, RASGRP2, GABRA4, ARPP21, SEC63, RBM19, PPP2CA, CYP1A1, GRPR, TWF2, RHBDD2, AIMP2, ADD1, MYOCD, PPEF2, TNFRSF19, FHL5, LRRC25,
KLK9, SLCO2B1, RAB9A, TRPC4, PRDM9, BCL11B, IFITM3, SCN3B, SAP18, FHIT, LEF1, CWC15, MRNIP, PPM1M, B4GALT3, LHFPL2, EDDM3B, BDNF, ARF6, ASIC3, RPS27L, HOXB4, FMO1, TSPAN10, AURKA,
KLK12, PCDHA11, CCDC15, CA3, CASP4, TMEM9, ADGRL3, SH3GL3, PRKAR2B, GBP7, ZFP42, TRPM6, PNMT, ACOT12, FCER2, LOXL2, SGIP1, SSH3, ASCL2, PDLIM7, ANKS4B, PROC, SHISA9, CYB561D1, GPR85,
KCNT2, PSME1, OR8H1, CDH23, PCDHA10, ARPC1B, UCMA, UHRF1, USP21, SERPINA1, GPR17, ARX, HNMT, ULK3, LMO1, TRIB3, SLC15A2, USP11, OR13A1, GSTO2, YIPF4, YY1, PIERCE2, PLK4, NUP58,
PACS1, TRPS1, LYPD1, ZNF43, APOA5, SAA2-SAA4, CERCAM, FBLIM1, FAM241B, ITPA, CRH, LCN2, KCNA5, GABRB3, PTH2R, CHMP1A, MBL2, LRRC42, CCN5, PCDHA4, TOMM6, CD86, NATD1, LANCL2, DUSP26,
PLSCR1, ASIC4, LRRIQ4, KCTD4, GPR82, PIK3R5, CRTAC1, HNRNPD, SMPD4, RBL1, ATG4A, TAS2R10, PAOX, CRYL1, PDE4B, TFPT, TSPYL1, PDE1A, FANCL, NHERF4, NUCB2, ENTPD1, GPANK1, RPL5, P3H3,
KMT5C, LIX1, PTGER2, CYB5B, DCAF17, PCGF6, SINHCAF, LRATD1, MIMS2, CNOT10, PEX5, FBXO10, CWC25, CASD1, HOXA4, CCL28, ANKRD13C, CALHM5, PTPRT, IRGC, SDS, ADAMTS19, LRFN3, WDR91, IFT70A,
SHMT1, AHRR, PPP1R16A, MKLN1, XPO1, SYT17, CTDSPL2, LMBRD1, KDM8, CNGA1, ALDOB, CEP63, HS6ST3, ZFYVE1, CIB2, IL20RB, CUTC, GRIN2B, LTF, ASIC2, LCMT1, ANGPT2, LRTM1, RNPC3, RP9,
SFXN2, SMC4, GRHL1, SMURF1, PRPF38A, RPS21, CAPZA3, HAO2, ZMAT5, LHX2, CRACDL, KDM4B, AGBL3, ZMYND15, VIP, ARHGAP27, C1orf35, KISS1, VASH1, CARD11, RALBP1, IL18BP, RFC3, CHRM1, EIPR1,
EVC, PSMD3, RER1, SERPINB13, STMN1, LINGO1, PGM2, N4BP2L1, NPHS2, CSF3R, HTR2A, PCDH18, ARHGEF25, FBP2, AP5M1, EPM2AIP1, CAMK1D, CHRNA2, FBXO45, CIAO3, TRA2B, MIXL1, PPP1R3F, FGR, HBS1L,
KLHL10, AK2, RIPPLY3, DGKB, ACOT8, KCNJ2, CYP21A2, EEF1B2, NOL3, PARD6B, AHSG, GPN2, ABHD12B, NECTIN3, MATCAP2, ASPDH, SSR3, SERPINB12, CSMD1, GPS2, REEP3, EXOSC2, BEND7, MARVELD1, EXOSC7,
PHF23, NECAB1, BCL2L2, NADSYN1, CNN2, CCDC83, ARSI, PAK3, HNF4A, ERP29, RTCB, PLPP2, MFNG, OPN1SW, ENOX1, DCAF7, TRPC6, DCXR, TMEM245, CSTF3, EIF4ENIF1, HSF2, CST11, PLD4, NECAB2,
PRF1, CNTNAP2, ADAMTS20, RNF185, MBD3L1, MARCHF6, SLC13A5, PCDHA12, CCL24, CD300C, CMTR1, KRAS, OBI1, C18ORF21, CD5, MFAP2, NHLRC3, TGFB1, C9orf43, PRND, CCSER1, ARHGDIA, MYCL, GHRHR, ATG10,
DSC2, BARD1, IKZF1, DPY30, NOP56, GDF5, TXNDC11, SSTR1, MMP16, RXFP3, B3GALNT1, LMAN1L, HSD3B7, STRA8, SUGP2, TRHR, DCTN6, POLR1G, RPUSD1, RSU1, HACD2, CPLANE1, ARR3, PLEKHA2, RUNX3,
ACO1, RPL11, RNASE13, AIPL1, UBE2H, MICAL1, SBF2, SMYD5, XRCC4, CPNE5, ZDHHC4, LRR1, ZC3H14, HMGB4, XPO7, TERF1, PTX3, GLOD4, NMT2, ERC2, RGS18, PARP9, TMPRSS7, NKAPD1, AKIRIN1,
NPY, TRAM1L1, LRFN5, DDX39B, KEL, CNGA4, LRRC45, CHMP4C, CBLC, MARVELD2, GABBR2, MARCKSL1, METTL8, VSNL1, BAMBI, PCDHA3, SETD1A, QPCTL, SNRPD2, BTC, ZNF524, OGFOD1, ELF1, USP37, C9orf40,
CREB5, ARID3B, MGAT1, ZNF786, MID1IP1, RNASEL, TUBG2, CCL5, SZRD1, ARAF, HRAS, SND1, ZNF250, FNBP4, MOGAT2, GOLPH3L, ARNT, POMK, TRIM21, CHST1, KANK3, NLRX1, VPS26A, SIX3, PLAC1,
GBA2, CINP, ABCB7, FUCA2, F10, SPDEF, CCDC28A, MYO1G, IL10RB, CAAP1, SLC35F2, EPN2, TUT1, POMGNT2, TMEM131L, CDC25C, CDH13, PECR, PROZ, PLA2G15, WDR1, AMOTL1, LENEP, CARM1, GALNT5,
RPAP2, PTBP1, VMA22, NVL, FAM3C, POLR3H, GRIP2, RSPH4A, HSPA1L, RAB17, TM7SF3, SLCO1A2, BCDIN3D, CRTC3, KRT7, GABRR2, NECAP2, TMC1, ILKAP, DUT, CYRIA, BCL7C, BMP4, POT1, DCBLD1,
PAM, ANKRD17, NFYB, CDC42EP2, GNB2, AGER, OIP5, CRX, MGAT5B, LINS1, L1CAM, TBCE, NOC2L, BATF3, ASTN1, METAP2, TMEM9B, AP1S1, MED7, ZNF639, MYPN, TTC14, ALG6, TLCD4, ARMC8,
PTPN5, PELI3, ABHD17C, GDF15, PRRG3, CCIN, PPP1R14C, TSPAN13, TXNRD2, CRYBB1, ABHD5, GPRASP3, TP53INP1, WDR74, NEDD8, DCTPP1, VAX1, JUND, FGF2, ACP7, WDR47, TLX1, MPO, AP2A2, TUB,
HMBS, SMNDC1, HGFAC, SNRNP70, C19orf44, ADCK5, MBOAT7, MMADHC, WDR5, SSBP4, ZDBF2, ZNF593, GALNS, APBB3, GPRIN1, MAP1S, ZNF354A, NELFE, RBMX2, BRINP3, CPNE6, PER2, PPP1R35, ZNF280D, TNNT1,
POLR2K, SERGEF, ECT2, VTI1B, PFKL, CMAS, MEMO1, UBE2T, S100PBP, CFB, VPS16, BNIP3, CUL2, THRA, IL18, SP4, PCDHGA12, FOXA1, TANC2, PGAP1, DDIAS, PNLIPRP2, ACTL6B, SLC17A8, RNPS1,
COMT, BRMS1L, IST1, TIPIN, CYLD, C14orf180, TRIM63, LYPD6, FAM163B, PTPRN, STUM, FGD2, CERS5, YJU2, GCK, ZXDC, SLC35A1, PSMA8, WASHC1, FKBP10, ENAM, SYNPR, STC1, TOMM70, ACTN4,
IFIT1B, IFNAR1, RXRG, GRM7, F8, KANSL1, GPR26, EIF3M, IL18R1, PICK1, WT1, PSMB5, MND1, ST14, PDE3B, UNC45A, SBNO1, MEIS3, BLCAP, ZNF773, ACCS, NCOA5, RCC1, AADAT, UGDH,
DRC4, CELSR3, WDR11, SEC61A2, PRNP, PYGM, MCM7, LMAN2L, ARPC1A, PFDN2, FIS1, TRAPPC5, GPD2, DUOXA1, TEKT3, MMP12, SMU1, LRWD1, CDC14A, NEU1, DRD2, CPNE7, CSNK1E, NGEF, DOCK2,
RNF111, TAF9, HAND1, SEC61B, CARTPT, SLC24A1, GPER1, SLC26A8, AQP8, C19orf47, PPAN, MYL4, CNTN4, EEF1G, CADM1, ZNF623, ESYT2, GIN1, TP53I11, HSD17B6, PTPRH, MYBPH, ELP2, COX15, ALDH18A1,
PHKA2, ARL4A, SNAPC1, ABI2, HOMER2, SETD2, MANSC1, ATOH8, SLMAP, BTN1A1, DHX30, IFRD2
